Compounds and their targets, Probes & Drugs
Organism: Homo sapiens

PACRITINIB: JAK2 (inhibitor)
PD006048: JAK2 (inhibitor; biochemical pActivity 5.8)
RO1153320-001: JAK2 (inhibitor; biochemical pActivity 6.09); MAPK11 (inhibitor; biochemical pActivity 6.17); MAPK14 (biochemical pActivity 5.76; cellular pActivity 6.89)
GW853606X: JAK2 (inhibitor; biochemical pActivity 6.38); ACOX1 (inhibitor; biochemical pActivity 5.66); PLK1 (inhibitor; biochemical pActivity 8.05; cellular pActivity 8.05)
GW680908A: JAK2 (inhibitor; biochemical pActivity 6.45); TEK (biochemical pActivity 6.92; cellular pActivity 6.8)
girocitinib: JAK2 (inhibitor; biochemical pActivity 6.5); JAK1 (inhibitor; biochemical pActivity 8.0)
JAK2/TYK2-IN-1: JAK2 (inhibitor; biochemical pActivity 6.8); TYK2 (inhibitor; biochemical pActivity 8.05); JAK1 (biochemical pActivity 6.42)
zemprocitinib: JAK2 (inhibitor; biochemical pActivity 6.85); TYK2 (inhibitor; biochemical pActivity 6.92); JAK1 (inhibitor; biochemical pActivity 8.23)
WXFL10203614: JAK2 (inhibitor; biochemical pActivity 7.5); JAK1 (inhibitor; biochemical pActivity 8.0)
rovadicitinib: JAK2 (inhibitor; biochemical pActivity 7.7)
compound 1 [WO2024229295]: JAK2 (inhibitor; biochemical pActivity 8.0)
soficitinib: JAK2 (inhibitor; biochemical pActivity 8.92); TYK2 (inhibitor; biochemical pActivity 9.3)
Tubulin/JAK2-IN-1: JAK3 (biochemical pActivity 4.91); TUBA1A (biochemical pActivity 5.89); JAK2 (biochemical pActivity 7.13)
Tri-substituted purine derivative 1: JAK3 (biochemical pActivity 4.98); JAK2 (biochemical pActivity 4.78); LTK (biochemical pActivity 4.97)
WHI-P97: JAK3 (biochemical pActivity 5.6); MKNK1 (biochemical pActivity 6.92)
PD084451: JAK3 (biochemical pActivity 5.71); JAK2 (biochemical pActivity 7.29)
PD084662: JAK3 (biochemical pActivity 6.02); JAK2 (biochemical pActivity 7.85)
PD083326: JAK3 (biochemical pActivity 6.23); JAK2 (biochemical pActivity 8.7)
PD224455: JAK3 (biochemical pActivity 6.25); ZAP70 (covalent; biochemical pActivity 7.26; cellular pActivity 7.26)
PD083863: JAK3 (biochemical pActivity 7.07); JAK2 (biochemical pActivity 8.1)
PD081063: JAK3 (biochemical pActivity 7.21); JAK2 (biochemical pActivity 8.52)
BTK ligand 12: JAK3 (biochemical pActivity 7.26); EGFR (biochemical pActivity 6.26); LCK (biochemical pActivity 7.26)
PD119497: JAK3 (biochemical pActivity 7.42); JAK2 (biochemical pActivity 5.47)
JTE-052: JAK3 (biochemical pActivity 7.68; cellular pActivity 7.68); JAK2 (biochemical pActivity 8.68; cellular pActivity 8.68)
JAK-IN-20: JAK3 (biochemical pActivity 7.82); JAK2 (biochemical pActivity 8.3); JAK1 (biochemical pActivity 8.16)
JAK-IN-5: JAK3 (biochemical pActivity 9.26); TYK2 (biochemical pActivity 9.26)
PD170031: JAK3 (cellular pActivity 5.84); ITK (covalent; biochemical pActivity 7.13; cellular pActivity 7.13)
PD242373: JAK3 (cellular pActivity 6.38)
PD242005: JAK3 (cellular pActivity 6.57)
PD241130: JAK3 (cellular pActivity 6.58)
PD241639: JAK3 (cellular pActivity 6.64)
PD134263: JAK3 (cellular pActivity 6.71); BTK (biochemical pActivity 8.06; cellular pActivity 8.06)
PD216922: JAK3 (cellular pActivity 6.74)
PD242006: JAK3 (cellular pActivity 6.85)
PD241209: JAK3 (cellular pActivity 6.86)
PD242184: JAK3 (cellular pActivity 7.09)
PD134277: JAK3 (cellular pActivity 8.08); BTK (cellular pActivity 9.1)
PD136937: JAK3 (covalent)
(2R,5S)-PF-06651600: JAK3 (covalent)
PD137954: JAK3 (covalent)
